Organism: Arabidopsis thaliana
Source: miEAA, miRBase Seed family mature

microRNAs (1):
- ath-miR827

microRNA set: UAGAUGA
